Organism: Homo sapiens
Source: DisGeNET, curated associations
Class: Congenital Abnormality

Associated genes (18):
- SELENON (selenoprotein N): score 0.75; CTD, GENOMICS_ENGLAND, UNIPROT; 1 papers
- ACTA1 (actin alpha 1, skeletal muscle): score 0.74; CTD, GENOMICS_ENGLAND, UNIPROT; 5 papers
- TPM3 (tropomyosin 3): score 0.74; CTD, GENOMICS_ENGLAND, UNIPROT; 4 papers
- TPM2 (tropomyosin 2): score 0.61; CTD, ORPHANET; 1 papers
- LMNA (lamin A/C): score 0.52; GENOMICS_ENGLAND; 1 papers
- ITGA7 (integrin subunit alpha 7): score 0.51; ORPHANET; 1 papers
- MAP3K20 (mitogen-activated protein kinase kinase kinase 20): score 0.51; GENOMICS_ENGLAND, ORPHANET; 1 papers
- MYH7 (myosin heavy chain 7): score 0.44; CTD; 0 papers
- RYR1 (ryanodine receptor 1): score 0.44; CTD; 1 papers
- BIN1 (bridging integrator 1): score 0.30; CTD; 1 papers
- DNM2 (dynamin 2): score 0.30; CTD; 1 papers
- MTM1 (myotubularin 1): score 0.30; CTD; 1 papers
- MYL2 (myosin light chain 2): score 0.30; ORPHANET; 1 papers
- STIM1 (stromal interaction molecule 1): score 0.30; CTD; 0 papers
- HACD1 (3-hydroxyacyl-CoA dehydratase 1): score 0.30; ORPHANET; 1 papers
- MTMR14 (myotubularin related protein 14): score 0.30; CTD; 0 papers
- ORAI1 (ORAI calcium release-activated calcium modulator 1): score 0.30; CTD; 0 papers
- CCDC78 (coiled-coil domain containing 78): score 0.30; CTD; 0 papers

Disease: Congenital Fiber Type Disproportion
UMLS: C0546264
